# PMC4727420 F2

Organism: Homo sapiens
Source: Enrichr library PFOCR Pathways 2023
Set type: genes read from a pathway figure of a published paper
Resource: https://pfocr.wikipathways.org/

Genes (24):
AHSG, APOA1, APOA2, APOA4, APOC1, APOC2, APOC4, APOD, APOE, APOM, B2M, C4A, C4B, GPLD1, LCAT, LY6E, PLTP, PON1, RBP4, SAA1, SAA2, SAA4, SELL, VTN

Study: PMC4727420
